Gene set: Immunologic Deficiency Syndromes
Species: Homo sapiens
Database: Enrichr library DisGeNET
Set type: genes associated with a disease
Resource: https://www.disgenet.org

Genes (640):
TNFRSF4, IL22, MYD88, PRKAR1A, F8, APOBEC3D, ST6GAL1, TCF3, XIAP, APCS, LEF1, ZFP36, AIRE, STAT1, BMP7, RAG2, MRTFA, E2F3, AREG, BSG, GOT2, IL2RB, STAT3, TNFRSF13C, MITF,
TBX1, VDR, PPARG, SLC4A9, FSHR, KLF2, ARL4C, HLA-C, THY1, TLR9, FOXN1, ABL1, CD63, PIK3CG, POMP, TNFRSF9, SERPINE1, CRISP2, IFNA13, ARFRP1, CD28, PTPN1, BTK, LOX, NR1H4,
MAPK1, SDC1, APLNR, KRAS, MICA, IRF7, MST1R, POU5F1, CORO1A, TP53BP1, ERVK-18, HLA-DRA, PIN1, ATG5, RAD54L, C8B, CCR7, PRF1, BMP2, DOCK2, ADAM23, ELN, FCGR3A, MIR21, MMP1,
UFD1, ADAMTS12, GZMM, VEGFC, PLD1, CD79B, C8A, CIITA, ANTXR2, APOBEC2, CD1C, F9, HOXB4, STK4, MVP, BCL2, COMT, RAPH1, FLT1, NOG, ERBB2, GP1BB, APELA, AGL, PRKDC,
NGFR, MET, RHOH, SIN3A, NT5C2, TNFSF10, LTB4R, CARD11, MS4A1, ACSBG1, BIRC3, EPG5, TNFSF13, ERVK-11, CXCL8, KRT5, ST8SIA1, NAP1L1, HTATIP2, ACVR2B, TGFBR2, COX8A, CCR9, CHUK, LOC105369247,
ICAM1, PLCG2, FRS2, RETN, PPARGC1A, MIR150, IL7, PTGS2, APRT, MSC, TLR3, OPTN, ERVW-1, LCK, CLEC16A, NBN, DOCK8, EPCAM, MECP2, UNG, PLK1, MTOR, CDC42SE2, KRT20, MYC,
LAMC2, FASN, SALL4, CRB1, MIR15A, RUNX3, BCL10, PRPS1, PAX6, ERBB3, MUC1, HES6, DKC1, FOXP3, HIRA, USP8, PAEP, SAMHD1, MALT1, NRAS, ALDH1A1, KLK3, CD68, ITK, IRF8,
MIR31, KMT2D, MLYCD, SPG7, FBXO11, MIR29B1, JAK3, WIPF1, ARTN, TAT, PTH, IL4R, SELE, EGF, DNMT3A, FHL2, MMUT, MYDGF, CD3G, CYP4F3, SLC12A2, NF2, SHANK3, NR1I3, LAD1,
CEACAM5, CXCR4, CFD, IL1A, MBL2, STIM1, CFH, ITIH4, XRCC4, AR, ACTR1A, LGR5, GLRX3, FGF2, PARN, PRL, MAD1L1, GLI2, IL21R, PPT1, MMP7, ALK, TCL1B, GATA2, GJB1,
NR2F2, GIPC1, SPINK1, CD81, CRABP2, PIK3R1, MESP1, PTX3, CACNA1C, AZIN2, CCR8, CD36, RASGRF1, MMP2, HSPA1A, ANGPTL1, JAK2, IL2RA, DKK1, DECR1, GATA1, DEFT1P, DSG3, TNFRSF1B, BECN1,
EBI3, IGFBP2, C9, CARD9, CXCL1, ERVK-20, MIR197, RAC2, EGR1, HSD17B7, PLAU, MCC, AP1AR, KEAP1, TERT, GPRC5D, CITED1, GLB1, ADA, GPRC5C, GABPA, CD3E, EGI, IGFALS, FAT1,
SOAT1, TWIST1, TRIM5, IL12B, IFNGR2, KCNH2, CD99, ERVK-2, GRM1, IL16, CD9, HMOX1, PLEK, IL15, IRGM, DAP, C1QB, CXCL17, SYMPK, PIK3CB, RARA, PDCD1, EIF4EBP1, C4A, TP53,
SMAD7, RAG1, PCA3, CD79A, MOV10, COL11A2, HAVCR2, SLC7A5, EPHB6, RUVBL2, TPPP, IL3RA, PLG, SKIC2, MIR660, INA, FN1, CYP2B6, DNMT3B, PPM1D, IL3, IL2RG, LGALS1, IFNA1, CTSB,
MIR155, COMMD3-BMI1, MBTPS2, CMAS, HOXD13, IL17D, VAMP8, UNC119, HPSE, GJA1, MIR650, ORAI3, ACD, IGLL1, RNF168, CD47, CSF2, MMP9, ICOS, KLRC4-KLRK1, RAD1, ALB, ACKR3, ZAP70, RTEL1,
GRP, LEP, TINF2, TFF1, APOBEC3H, RBP2, FCN3, MIR29B2, CXADRP1, EPHB2, GDE1, BFAR, NANOG, PDGFC, MT-CO2, JMJD1C, ZNF654, BCR, IL2, CCR5, CCND1, HSPH1, MIR143, PROM1, CYP21A1P,
NFE2L2, ADGRB1, CD53, TMED2, VPS45, EPO, ACTB, NR0B1, SALL2, ANOS1, LMO2, ISG15, NPM1, PLEC, KDM5B, BACE2, IL4, MMP17, NFKB2, RREB1, ARVCF, MPO, NLRP2, KRT19, TGFB1,
OLA1P2, GH1, PARP1, MLLT10, MIR34A, PRSS55, LAG3, PGM3, NOX5, AICDA, LBR, SOD1, IGHG3, IL18R1, BMI1, IFNG, DPP4, EGFL7, STX1A, CCR3, CLEC9A, DUSP5, THBS1, CCL5, POLE,
LAMTOR2, CASR, CRIP3, ZBTB24, PIK3CA, VEGFA, NRSN1, MCM3AP, SERPINA13P, MTTP, CCL2, CHP1, DMD, CPQ, PTEN, MAGT1, CD274, PTPRC, PDLIM7, ANKRD36B, AGRP, ITGAL, LRBA, AKT1, ATM,
HGF, UROS, MKKS, RAC1, SELL, CD40, LEPR, PITX2, CLCA4, NES, PRUNE2, TNFSF12, OPRM1, CXADR, APBB1, FLT3, IL13, IPO7, CYP2W1, IRAK4, IL18, CSF3, CD69, GADL1, NOTCH1,
MIR526B, PXN, IFNGR1, AP3D1, LIG1, TNF, ROBO4, CUX1, CBFB, CD24, MSLN, KMT2A, CTLA4, NFAT5, KDR, LARP6, PSIP1, HBB, SMCHD1, GJB6, C5, CD40LG, IL13RA2, KIF22, DLL4,
SNAI1, SP110, APOBEC3F, PKP1, MIR210, S100B, AP3B1, IKBKB, OBP2A, NOD2, ADAMTS1, ROR1, FOXO1, SIRT1, TLR4, IL21, PPARA, SLC22A3, VPS39, TXN, RBPJ, IGF1, CD34, SOX2, SLC3A2,
TNFRSF13B, CBS, CDH23, DLD, DCTN4, TLR7, MIR142, TNFSF4, IL23A, ZEB1, FLT3LG, CYB5R3, IL1B, ERVK-12, PAK2, CFTR, LYST, TNIK, TCL1A, MIR7-3HG, ANGPT1, ADA2, CR2, ACIN1, F2R,
BLNK, IL12RB1, SGSM3, FHIT, ERVK-22, SPN, PML, C3, ARR3, PDGFD, ATN1, SPP1, NRP1, SOCS3, BRAF, LRRC8A, TNXB, SH2D1A, RAB27A, WAS, CALR, HOTAIR, MBTPS1, BCL2L11, GPNMB,
IGHM, CCN3, ADRB2, HHAT, NFKB1, CXCL12, IL17C, TBPL1, TYK2, PPP2R1A, TGM1, C3AR1, CTPS1, ADAM17, MIR657, RASGRP3, TRIM13, HSPA1B, EGFR, IGHV3-75, COL18A1, EWSR1, BST2, PNP, TRBV20OR9-2,
PRKCD, CD19, PIK3CD, PAX5, G6PD, BRCA1, CLU, IFNB1, ESR2, TBX21, STMN1, MXD1, CAT, TP53BP2, CD3D, CD44, THBS2, CD247, NCF1, SEC24C, NHEJ1, MMP13, APOBEC3G, FERMT3, HRAS,
CD38, IKBKG, BCL2L1, IL10, ITGB2, IL6, SPZ1, CCR2, ORAI1, KLRK1, HSPA2, IL27, ITGAM, F3, DCBLD2
